saccharin
Homo sapiens, DSigDB

Evidence: text mining of abstracts

Genes named with it (11):
- ACIN1 (apoptotic chromatin condensation inducer 1): PMID 22967990, 22579970, 20515702, 24211237, 24508751
- BBS9 (Bardet-Biedl syndrome 9): PMID 20549988, 24010353, 21705305, 22032168, 21438379, 21381416
- GCG (glucagon): PMID 22561130, 23612998, 23612998, 24601880, 24601880, 21734019
- GLP1R (glucagon like peptide 1 receptor): PMID 23612998, 24601880, 21994361, 21994361, 23957745, 23957745
- HTR4 (5-hydroxytryptamine receptor 4): PMID 21243485, 21718722, 24075973, 21760962, 23121618, 23045340
- IL6 (interleukin 6): PMID 24063614, 24063614, 24333375, 21527899, 21309947, 21309947
- INS (insulin): PMID 20189358, 21420439, 22561130, 23618250, 24741449, 20209424
- NONO (non-POU domain containing octamer binding): PMID 22668854, 23494235, 23494235, 21295056, 24780894, 24005186
- SLC25A20 (solute carrier family 25 member 20): PMID 23339426, 20138127, 20138127, 23933592, 23852092
- TAS1R3 (taste 1 receptor member 3): PMID 20413452, 24726396, 20156422, 20156422, 23000410, 22579423
- TNFRSF14 (TNF receptor superfamily member 14): PMID 22019168, 23000410, 21781379, 24741449, 24881785, 20395849
